hyperosmotic response (GO:0006972)
Homo sapiens, miEAA, GO Annotations indirect mature

microRNAs (132):
- hsa-let-7a-5p
- hsa-let-7b-5p
- hsa-let-7c-5p
- hsa-let-7d-5p
- hsa-let-7e-5p
- hsa-let-7f-5p
- hsa-let-7g-5p
- hsa-let-7i-5p
- hsa-miR-1197
- hsa-miR-1226-3p
- hsa-miR-124-3p
- hsa-miR-129-5p
- hsa-miR-1296-3p
- hsa-miR-1321
- hsa-miR-1343-5p
- hsa-miR-137-3p
- hsa-miR-146a-3p
- hsa-miR-1914-5p
- hsa-miR-194-3p
- hsa-miR-197-5p
- hsa-miR-21-5p
- hsa-miR-2114-5p
- hsa-miR-215-3p
- hsa-miR-25-3p
- hsa-miR-3132
- hsa-miR-3150a-3p
- hsa-miR-3154
- hsa-miR-3160-3p
- hsa-miR-3163
- hsa-miR-3175
- hsa-miR-3194-3p
- hsa-miR-32-5p
- hsa-miR-320a-3p
- hsa-miR-339-5p
- hsa-miR-363-3p
- hsa-miR-365a-3p
- hsa-miR-365b-3p
- hsa-miR-3662
- hsa-miR-3667-3p
- hsa-miR-367-3p
- hsa-miR-3672
- hsa-miR-3713
- hsa-miR-375-3p
- hsa-miR-3927-3p
- hsa-miR-4273
- hsa-miR-4275
- hsa-miR-4294
- hsa-miR-431-5p
- hsa-miR-4421
- hsa-miR-4451
- hsa-miR-4458
- hsa-miR-4487
- hsa-miR-4500
- hsa-miR-4524a-3p
- hsa-miR-4650-3p
- hsa-miR-4666a-3p
- hsa-miR-4677-5p
- hsa-miR-4684-5p
- hsa-miR-4690-3p
- hsa-miR-4714-5p
- hsa-miR-4733-3p
- hsa-miR-4739
- hsa-miR-4756-5p
- hsa-miR-4779
- hsa-miR-4781-5p
- hsa-miR-483-3p
- hsa-miR-490-3p
- hsa-miR-491-5p
- hsa-miR-500b-3p
- hsa-miR-5088-3p
- hsa-miR-5193
- hsa-miR-548ae-3p
- hsa-miR-548ah-3p
- hsa-miR-548aj-3p
- hsa-miR-548am-3p
- hsa-miR-548aq-3p
- hsa-miR-548c-3p
- hsa-miR-548e-5p
- hsa-miR-548j-3p
- hsa-miR-548x-3p
- hsa-miR-558
- hsa-miR-5685
- hsa-miR-5691
- hsa-miR-5699-3p
- hsa-miR-593-3p
- hsa-miR-618
- hsa-miR-619-3p
- hsa-miR-627-5p
- hsa-miR-649
- hsa-miR-6511b-5p
- hsa-miR-665
- hsa-miR-671-5p
- hsa-miR-6731-5p
- hsa-miR-6739-3p
- hsa-miR-6755-5p
- hsa-miR-6763-5p
- hsa-miR-6769a-3p
- hsa-miR-6773-3p
- hsa-miR-6780a-5p
- hsa-miR-6799-5p
- hsa-miR-6805-3p
- hsa-miR-6811-5p
- hsa-miR-6818-3p
- hsa-miR-6825-5p
- hsa-miR-6831-5p
- hsa-miR-6832-5p
- hsa-miR-6841-3p
- hsa-miR-6856-3p
- hsa-miR-6864-3p
- hsa-miR-6879-3p
- hsa-miR-6884-3p
- hsa-miR-6895-3p
- hsa-miR-7-5p
- hsa-miR-7106-5p
- hsa-miR-7152-5p
- hsa-miR-7156-5p
- hsa-miR-7515
- hsa-miR-758-3p
- hsa-miR-765
- hsa-miR-766-3p
- hsa-miR-766-5p
- hsa-miR-7849-3p
- hsa-miR-7851-3p
- hsa-miR-8055
- hsa-miR-8081
- hsa-miR-8085
- hsa-miR-924
- hsa-miR-92a-3p
- hsa-miR-92b-3p
- hsa-miR-937-5p
- hsa-miR-939-5p
- hsa-miR-98-5p
